Set: abnormal heart looping
Species: Mus musculus (genes given as human orthologs)
Database: Harmonizome dataset MPO Gene-Phenotype Associations
Description: any anomaly in the characteristic morphogenetic movements where the primitive heart tube loops asymmetrically during early development; this looping brings the primitive heart chambers into alignment preceding their future integration (Mammalian Phenotype Ontology, MP_0000269)
Link: http://www.informatics.jax.org/searches/Phat.cgi?id=MP:0000269
Set type: phenotype
Association: gene-phenotype associations from phenotyping studies of knockout mice
Measurement: association by various assays depending on phenotype

Genes (96):
- ACVR2B (activin A receptor type 2B)
- ALDH1A2 (aldehyde dehydrogenase 1 family member A2)
- BCOR (BCL6 corepressor)
- BMP4 (bone morphogenetic protein 4)
- C2CD3 (C2 domain containing 3 centriole elongation regulator)
- CCDC160 (coiled-coil domain containing 160)
- CCM2 (CCM2 scaffold protein)
- CFC1 (cryptic, EGF-CFC family member 1)
- CITED2 (Cbp/p300 interacting transactivator with ED-rich tail 2)
- CYP26A1 (cytochrome P450 family 26 subfamily A member 1)
- DAND5 (DAN domain BMP antagonist family member 5)
- DDX11 (DEAD/H-box helicase 11)
- DISP1 (dispatched RND transporter family member 1)
- DLL1 (delta like canonical Notch ligand 1)
- DYNC2H1 (dynein cytoplasmic 2 heavy chain 1)
- DYNC2LI1 (dynein cytoplasmic 2 light intermediate chain 1)
- EFNB2 (ephrin B2)
- ELP1 (elongator acetyltransferase complex subunit 1)
- ENG (endoglin)
- EPHB4 (EPH receptor B4)
- FGFR1 (fibroblast growth factor receptor 1)
- FHOD3 (formin homology 2 domain containing 3)
- FOXH1 (forkhead box H1)
- FOXO1 (forkhead box O1)
- FURIN (furin, paired basic amino acid cleaving enzyme)
- GATA4 (GATA binding protein 4)
- GJC1 (gap junction protein gamma 1)
- GTF2I (general transcription factor IIi)
- GTF2IRD1 (GTF2I repeat domain containing 1)
- HAND1 (heart and neural crest derivatives expressed 1)
- HAND2 (heart and neural crest derivatives expressed 2)
- HIF1A (hypoxia inducible factor 1 subunit alpha)
- HIRA (histone cell cycle regulator)
- IFT122 (intraflagellar transport 122)
- IFT140 (intraflagellar transport 140)
- IFT172 (intraflagellar transport 172)
- IFT38 (intraflagellar transport 38)
- IFT57 (intraflagellar transport 57)
- IFT88 (intraflagellar transport 88)
- INTU (inturned planar cell polarity protein)
- INVS (inversin)
- ISL1 (ISL LIM homeobox 1)
- KCNH2 (potassium voltage-gated channel subfamily H member 2)
- KDM6A (lysine demethylase 6A)
- KIAA0586 (KIAA0586)
- KIF3A (kinesin family member 3A)
- KIF3B (kinesin family member 3B)
- KMT2B (lysine methyltransferase 2B)
- LBX1 (ladybird homeobox 1)
- MAPK7 (mitogen-activated protein kinase 7)
- MBD4 (methyl-CpG binding domain 4, DNA glycosylase)
- MECOM (MDS1 and EVI1 complex locus)
- MED12 (mediator complex subunit 12)
- MEF2C (myocyte enhancer factor 2C)
- MEGF8 (multiple EGF like domains 8)
- MESP1 (mesoderm posterior bHLH transcription factor 1)
- MGAT1 (alpha-1,3-mannosyl-glycoprotein 2-beta-N-acetylglucosaminyltransferase)
- MIB1 (MIB E3 ubiquitin protein ligase 1)
- MKS1 (MKS transition zone complex subunit 1)
- MYL7 (myosin light chain 7)
- NCSTN (nicastrin)
- NKX2-5 (NK2 homeobox 5)
- NODAL (nodal growth differentiation factor)
- OVOL2 (ovo like zinc finger 2)
- PAXIP1 (PAX interacting protein 1)
- PCSK6 (proprotein convertase subtilisin/kexin type 6)
- PHC1 (polyhomeotic homolog 1)
- PKD2 (polycystin 2, transient receptor potential cation channel)
- POFUT1 (protein O-fucosyltransferase 1)
- PTPRJ (protein tyrosine phosphatase receptor type J)
- QKI (QKI, KH domain containing RNA binding)
- RBL2 (RB transcriptional corepressor like 2)
- RDH10 (retinol dehydrogenase 10)
- RERE (arginine-glutamic acid dipeptide repeats)
- RFX3 (regulatory factor X3)
- RTTN (rotatin)
- SMAD5 (SMAD family member 5)
- SMG1 (SMG1 nonsense mediated mRNA decay associated PI3K related kinase)
- SMO (smoothened, frizzled class receptor)
- SUFU (SUFU negative regulator of hedgehog signaling)
- TAL1 (TAL bHLH transcription factor 1, erythroid differentiation factor)
- TBX20 (T-box transcription factor 20)
- TBX3 (T-box transcription factor 3)
- TBX5 (T-box transcription factor 5)
- TBX6 (T-box transcription factor 6)
- TBXT (T-box transcription factor T)
- TGFB2 (transforming growth factor beta 2)
- TMED2 (transmembrane p24 trafficking protein 2)
- TMOD1 (tropomodulin 1)
- TNNT2 (troponin T2, cardiac type)
- TTBK2 (tau tubulin kinase 2)
- USP9X (ubiquitin specific peptidase 9 X-linked)
- VANGL2 (VANGL planar cell polarity protein 2)
- WASF2 (WASP family member 2)
- WDR35 (WD repeat domain 35)
- ZIC3 (Zic family zinc finger 3)
